Organism: Homo sapiens
Source: Enrichr library Cancer Cell Line Encyclopedia
Set type: genes highly expressed in a cancer cell line relative to other lines
Resource: https://portals.broadinstitute.org/ccle/home

Genes (102):
ABCA13, ALPL, ANKRA2, AP4S1, ATP11B, BRDT, C7orf57, CALN1, CBY2, CCKBR, CDC20B, CDH8, CFAP251, CHRM3, CHRM4, CLDN20, CLEC2L, CNTN1, COL15A1, COL17A1, COL28A1, COL4A6, CPA6, CPT1A, CXCL14,
DACT2, DAPL1, DCUN1D1, DHCR7, DHFR2, DMRT2, DNAJC19, DSC3, DUOX1, ESRG, FADD, FGFR2, FOLH1, FREM2, FXR1, GABRA5, GBP6, GLIS3-AS1, GPC3, GTF2F2, H4C6, INTU, IRX4, KCNIP4, KRT14,
KRT5, KRT6A, KRT74, LAMC3, LHFPL1, LINC00626, LOC100128292, LOC100128361, LOC100129794, LOC100505912, LOC100506431, LOC100506652, LOC390940, LOC440173, MCCC1, MMP10, NOS1, NOX4, NTS, OXGR1, PACRGL, PCDH17, PCDH19, PDPN, PHF24,
PKP1, PPFIA1, PTPRZ1, QRFPR, RASGEF1A, RASSF9, RGMA, RMDN2, SACK1B, SESN3, SLC25A48, SLC52A1, SLC7A8, SOSTDC1, SOX2, STEAP1B, STON2, TFCP2L1, THSD7B, TMEM221, TMPRSS11D, TP63, TPRG1, TRIM54, TSPAN18,
UTP15, ZNF503-AS2

Gene list: KYSE140 OESOPHAGUS
